# L-threonine 3-dehydrogenase activity (GO:0008743)

Organism: Mus musculus
Source: miEAA, GO Annotations indirect mature

microRNAs (1):
- mmu-miR-124-3p
